# transcription factor TFTC complex

Organism: Gallus gallus
Source: Gene Ontology annotations
Aspect: cellular component
Evidence codes: IBA biological aspect of ancestor; IEA electronic annotation

A protein complex that does not contain either a TATA-binding protein (TBP) or a TBP-like factor, but is composed of several TAFIIs and other proteins, including a histone acetyltransferase. This complex is able to nucleate transcription initiation by RNA polymerase II, can mediate transcriptional activation, and has histone acetyltransferase activity.

Genes annotated directly (1):
- TAF5L (TATA-box binding protein associated factor 5 like): part of, IBA; IEA

Genes annotated directly: part of, IEA (8):
- KAT2A (lysine acetyltransferase 2A)
- SUPT3H (SPT3 homolog, SAGA and STAGA complex)
- TADA3 (transcriptional adaptor 3)
- TAF10 (TATA-box binding protein associated factor 10)
- TAF2 (TATA-box binding protein associated factor 2)
- TAF4 (TATA-box binding protein associated factor 4)
- TAF7 (TATA-box binding protein associated factor 7)
- TAF9 (TATA-box binding protein associated factor 9)

Identifier: GO:0033276
Parent terms: is a SAGA-type complex; is a RNA polymerase II transcription regulator complex; part of RNA polymerase II, holoenzyme
